Organism: Gallus gallus
Source: Gene Ontology annotations
Aspect: biological process
Evidence codes: ISS sequence or structural similarity

Genes annotated directly (1):
- ARNTL (aryl hydrocarbon receptor nuclear translocator like): involved in, ISS

GO term: positive regulation of protein acetylation
Any process that activates or increases the frequency, rate or extent of protein acetylation.
Identifier: GO:1901985
Synonyms: positive regulation of protein amino acid acetylation; up regulation of protein acetylation; up regulation of protein amino acid acetylation; up-regulation of protein acetylation; up-regulation of protein amino acid acetylation; upregulation of protein acetylation
Parent terms: is a positive regulation of protein modification process; is a regulation of protein acetylation
Regulates: positively regulates protein acetylation
